Organism: Homo sapiens
Source: Enrichr library DisGeNET
Set type: genes associated with a disease
Resource: https://www.disgenet.org

Genes (22):
- ADAM12 (ADAM metallopeptidase domain 12)
- ALK (ALK receptor tyrosine kinase)
- BCL2 (BCL2 apoptosis regulator)
- CALM1 (calmodulin 1)
- CALM2 (calmodulin 2)
- CALM3 (calmodulin 3)
- CAMKMT (calmodulin-lysine N-methyltransferase)
- CCND3 (cyclin D3)
- CD274 (CD274 molecule)
- DDIT3 (DNA damage inducible transcript 3)
- GSTM1 (glutathione S-transferase mu 1)
- GSTP1 (glutathione S-transferase pi 1)
- GSTT1 (glutathione S-transferase theta 1)
- HDAC9 (histone deacetylase 9)
- HPGDS (hematopoietic prostaglandin D synthase)
- KRIT1 (KRIT1 ankyrin repeat containing)
- MIR28 (microRNA 28)
- MTHFR (methylenetetrahydrofolate reductase)
- NLRP3 (NLR family pyrin domain containing 3)
- P2RX7 (purinergic receptor P2X 7)
- RELN (reelin)
- TCF3 (transcription factor 3)

Set: Childhood Non-Hodgkin Lymphoma
